# Zollinger-Ellison syndrome

Organism: Homo sapiens
Source: Rat Genome Database disease ontology annotations
Evidence codes: IDA direct assay; IEP expression pattern

A syndrome that is characterized by the development of a one or more tumors (gastrinoma) in the pancreas, duodenum, or both that secrete excessive levels of gastrin, a hormone that stimulates production of acid by the stomach.

Genes annotated directly (3):
- ALB (albumin): IEP PMID:908508
- EGF (epidermal growth factor): IDA PMID:10811321
- IGF1R (insulin like growth factor 1 receptor): IEP PMID:15867218

Identifier: DOID:0050782
Parent terms: is a peptic ulcer disease; is a stomach disease; is a Paraneoplastic Endocrine Syndromes; is a Gastrointestinal Neoplasms
